Organism: Escherichia coli K-12
Source: Gene Ontology annotations
Aspect: biological process
Evidence codes: IDA direct assay

Genes annotated directly (1):
- csdA (cysteine sulfinate desulfinase): acts upstream of or within, IDA PMID:9278392

Further genes annotated to more specific terms (31):
asd cbl cysB cysE cysI cysJ cysK cysM cysZ cyuA cyuP decR iscS iscU metA metB metC metE metF metH metJ metK metL mmuM mtn
sufS thiI thrA tusA wcaB yhfS

GO term: sulfur amino acid metabolic process
The chemical reactions and pathways involving amino acids containing sulfur.
Identifier: GO:0000096
Synonyms: sulfur amino acid metabolism; sulphur amino acid metabolic process; sulphur amino acid metabolism
Parent terms: is a sulfur compound metabolic process; is a carboxylic acid metabolic process
Child terms with annotated genes: sulfur amino acid biosynthetic process (19); sulfur amino acid catabolic process (10); L-methionine metabolic process (11); homocysteine metabolic process (5)
